Link
Homo sapiens, Harmonizome dataset InterPro Predicted Protein Domain Annotations

Link: https://www.ebi.ac.uk/interpro/entry/IPR000538
Set type: protein domain
Association: protein-protein domain associations by sequence similarity to domain signatures
Measurement: association by computational motif search

Genes (13):
- HAPLN1 (hyaluronan and proteoglycan link protein 1)
- SUSD5 (sushi domain containing 5)
- NCAN (neurocan)
- CD44 (CD44 molecule (IN blood group))
- HAPLN4 (hyaluronan and proteoglycan link protein 4)
- STAB1 (stabilin 1)
- TNFAIP6 (TNF alpha induced protein 6)
- STAB2 (stabilin 2)
- HAPLN2 (hyaluronan and proteoglycan link protein 2)
- HAPLN3 (hyaluronan and proteoglycan link protein 3)
- VCAN (versican)
- BCAN (brevican)
- LYVE1 (lymphatic vessel endothelial hyaluronan receptor 1)
